Disease: craniometaphyseal dysplasia
Species: Xenopus tropicalis
Database: Alliance of Genome Resources disease annotations
Description: An osteosclerosis that is characterized by hyperostosis and sclerosis of the craniofacial bones associated with abnormal modeling of the metaphyses.
Identifier: DOID:0080033
Parent terms: is a osteosclerosis; is a Craniomandibular Disorders
Child terms with annotated genes: autosomal dominant craniometaphyseal dysplasia (1); autosomal recessive craniometaphyseal dysplasia (1)
Evidence codes: IEA electronic annotation

Associated genes (1):
- ankh (ANKH inorganic pyrophosphate transport regulator): implicated via orthology, IEA based on Ank (Mmu)

Further genes annotated to more specific terms (1):
- gja1 (gap junction protein alpha 1)
